Set: uterine leiomyoma cell line
Species: Homo sapiens
Database: Harmonizome dataset TISSUES Text-mining Tissue Protein Expression Evidence Scores
Set type: tissue
Association: protein-tissue associations from automated text-mining of biomedical literature
Measurement: association by text-mining

Genes (19):
- MAP2K6 (mitogen-activated protein kinase kinase 6)
- TSC2 (TSC complex subunit 2)
- EDN1 (endothelin 1)
- HDAC6 (histone deacetylase 6)
- ENPP2 (ectonucleotide pyrophosphatase/phosphodiesterase 2)
- MAP2K3 (mitogen-activated protein kinase kinase 3)
- EDNRA (endothelin receptor type A)
- SPHK1 (sphingosine kinase 1)
- COL2A1 (collagen type II alpha 1 chain)
- MYF5 (myogenic factor 5)
- MTOR (mechanistic target of rapamycin kinase)
- PPARG (peroxisome proliferator activated receptor gamma)
- ESR1 (estrogen receptor 1)
- PTGS2 (prostaglandin-endoperoxide synthase 2)
- IFNB1 (interferon beta 1)
- MAPK14 (mitogen-activated protein kinase 14)
- MAPK3 (mitogen-activated protein kinase 3)
- HDAC9 (histone deacetylase 9)
- STAT1 (signal transducer and activator of transcription 1)
